GO term: bleb assembly
Species: Xenopus tropicalis
Database: Gene Ontology annotations
Description: The assembly of a bleb, a cell extension caused by localized decoupling of the cytoskeleton from the plasma membrane and characterized by rapid formation, rounded shape, and scarcity of organelles within the protrusion. Plasma membrane blebbing occurs during apoptosis and other cellular processes, including cell locomotion, cell division, and as a result of physical or chemical stresses.
Identifier: GO:0032060
Synonyms: cell blebbing; plasma membrane bleb assembly; plasma membrane blebbing
Parent terms: is a plasma membrane bounded cell projection assembly
Aspect: biological process
Evidence codes: IEA electronic annotation

Genes annotated directly (2):
- p2rx7.2 (P2X purinoceptor 7 gene 2): acts upstream of or within, IEA
- p2rx7 (purinergic receptor P2X, ligand gated ion channel, 7): acts upstream of or within, IEA
